Organism: Mus musculus
Source: Rat Genome Database disease ontology annotations (part 1 of 2)
Evidence codes: IMP mutant phenotype; ISO sequence orthology

Genes annotated directly (846):
- 2700049A03Rik: ISO from ClinVar PMID:25741868
- Aars1 (alanyl-tRNA synthetase 1): ISO from ClinVar PMID:25741868
- Abat: ISO from CTD PMID:10407778
- Abca12: ISO from ClinVar PMID:25741868
- Abca4: ISO from ClinVar PMID:10413692
- Abcb4 (ATP-binding cassette, sub-family B member 4): ISO from ClinVar PMID:17726488
- Abcc6: ISO from ClinVar PMID:11536079
- Abl1: ISO from ClinVar PMID:25741868
- Acadm: ISO from ClinVar PMID:11346377
- Acads: ISO from ClinVar PMID:19800078
- Acadsb: ISO from ClinVar PMID:28492532
- Acadvl: ISO from ClinVar PMID:14517516
- Aco2: ISO from ClinVar PMID:25741868
- Acox1: ISO from ClinVar PMID:25741868
- Acp5: ISO from ClinVar PMID:21217752
- Acsl4: ISO from ClinVar PMID:11889465
- Acta1: ISO from ClinVar PMID:10508519
- Actb: ISO from ClinVar PMID:25741868
- Actg1: ISO from ClinVar PMID:25741868
- Acvr1: ISO from ClinVar PMID:19085907
- Adamts2: ISO from ClinVar PMID:25741868
- Adcy5: ISO from ClinVar PMID:11310626
- Adgrg1: ISO from ClinVar PMID:15044805; ISO from ClinVar PMID:18414213
- Adnp: ISO from ClinVar PMID:24531329
- Adsl: ISO from ClinVar PMID:12368987
- Aff3: ISO from ClinVar PMID:25741868
- Afg2a: ISO from ClinVar PMID:25741868
- Afg3l2: ISO from ClinVar PMID:25741868
- Agk: ISO from ClinVar PMID:22415731
- Ago2: ISO from ClinVar PMID:25741868
- Agtpbp1: ISO from ClinVar PMID:25741868
- Ahcy: ISO from ClinVar PMID:19177456
- Ahdc1: ISO from ClinVar PMID:24791903
- Ahi1: ISO from ClinVar PMID:25741868
- Aimp1: ISO from ClinVar PMID:25741868
- Aldh5a1: ISO from ClinVar PMID:17576681
- Alg1: ISO from ClinVar PMID:17576681
- Alg13: ISO from ClinVar PMID:23033978; ISO from ClinVar PMID:33734437
- Alg14: ISO from ClinVar PMID:25741868
- Alg2: ISO from ClinVar PMID:25741868
- Alg3: ISO from ClinVar PMID:25741868
- Alg6: ISO from ClinVar PMID:25741868
- Alg8: ISO from ClinVar PMID:23806237
- Alpl: ISO from ClinVar PMID:25741868
- Als2: ISO from ClinVar PMID:11586298
- Alx4: ISO from ClinVar PMID:19692347
- Ambn: ISO from ClinVar PMID:25741868
- Amer1: ISO from ClinVar PMID:19079258
- Amotl1: ISO from ClinVar PMID:25741868
- Ank2: ISO from ClinVar PMID:25741868
- Ankle2: ISO from ClinVar PMID:25259927
- Ankrd11: ISO from ClinVar PMID:17576681
- Ankrd17: ISO from ClinVar PMID:25741868
- Anln: ISO from ClinVar PMID:25741868
- Ano3: ISO from ClinVar PMID:25741868
- Ap4b1: ISO from ClinVar PMID:22290197
- Ap4m1: ISO from ClinVar PMID:24700674
- Ap4s1 (adaptor-related protein complex AP-4, sigma 1): ISO from ClinVar PMID:28492532
- Arf1: ISO from ClinVar PMID:25741868
- Arf3: ISO from ClinVar PMID:25741868
- Arfgef1 (ARF guanine nucleotide exchange factor 1): ISO from ClinVar PMID:25741868
- Arfgef2: ISO from ClinVar PMID:25741868
- Arhgap31 (Rho GTPase activating protein 31): ISO from ClinVar PMID:25741868
- Arhgef15: ISO from ClinVar PMID:28492532
- Arhgef9: ISO from ClinVar PMID:28492532
- Arid1a: ISO from ClinVar PMID:25741868
- Arid1b (AT-rich interaction domain 1B): ISO from ClinVar PMID:10361086
- Arl6ip1: ISO from ClinVar PMID:25741868
- Armc9 (armadillo repeat containing 9): ISO from ClinVar PMID:17576681
- Arsa: ISO from ClinVar PMID:15026521
- Arv1: ISO from ClinVar PMID:25741868
- Arx: ISO from ClinVar PMID:25741868
- Asah1: ISO from ClinVar PMID:24355074
- Ash1l: ISO from ClinVar PMID:23033978
- Asxl1: ISO from ClinVar PMID:16412590
- Asxl2: ISO from ClinVar PMID:27693232
- Asxl3 (ASXL transcriptional regulator 3): ISO from ClinVar PMID:25741868
- Atad3a: ISO from ClinVar PMID:33023636
- Atm: ISO from ClinVar PMID:23807571
- Atn1: ISO from ClinVar PMID:25741868
- Atp1a2: ISO from ClinVar PMID:28492532
- Atp1a3: ISO from ClinVar PMID:14499619
- Atp2a1: ISO from ClinVar PMID:25741868
- Atp2b3: ISO from ClinVar PMID:25741868
- Atp5po: ISO from ClinVar PMID:25741868
- Atp7a: ISO from ClinVar PMID:25741868
- Atp7b: ISO from ClinVar PMID:10453196
- Atp8a2: ISO from ClinVar PMID:25741868
- Atrx: ISO from ClinVar PMID:10632111; ISO from ClinVar PMID:10995512
- Auts2: ISO from ClinVar PMID:25205402
- B4galt7: ISO from ClinVar PMID:15211654; ISO from ClinVar PMID:28492532
- Bap1 (Brca1 associated protein 1): ISO from ClinVar PMID:25741868
- Bcl11a: ISO from ClinVar PMID:25741868
- Best1: ISO from ClinVar PMID:10737974
- Bicd2: ISO from ClinVar PMID:25741868
- Blm: ISO from ClinVar PMID:25741868
- Bmp2: ISO from ClinVar PMID:25741868
- Bmpr1b: ISO from ClinVar PMID:25741868
- Bptf: ISO from ClinVar PMID:25741868
- Braf: ISO from ClinVar PMID:16439621
- Brat1: ISO from ClinVar PMID:22279524
- Brca2: ISO from ClinVar PMID:10978364; ISO from ClinVar PMID:12655567
- Brsk2: ISO from ClinVar PMID:25741868
- Btd: ISO from ClinVar PMID:10206677
- C6: ISO from ClinVar PMID:16199547
- C7: ISO from ClinVar PMID:16771861
- Cacna1a: ISO from ClinVar PMID:10987655
- Cacna1b: ISO from ClinVar PMID:25741868
- Cacna1c: ISO from ClinVar PMID:25741868
- Cacna1e: ISO from ClinVar PMID:17660294
- Cacna1h: ISO from ClinVar PMID:25741868
- Cacna1s: ISO from ClinVar PMID:25741868
- Cacna2d1: ISO from ClinVar PMID:25741868
- Calm1: ISO from ClinVar PMID:25741868
- Camk2a: ISO from ClinVar PMID:25741868
- Camk2b (calcium/calmodulin-dependent protein kinase II, beta): ISO from ClinVar PMID:25741868
- Camsap1: ISO from ClinVar PMID:25741868
- Cask: ISO from ClinVar PMID:18414213
- Cbl (Cbl proto-oncogene): ISO from ClinVar PMID:19571318; ISO from ClinVar PMID:20619386
- Cbs: ISO from ClinVar PMID:10338090
- Cc2d1a: ISO from ClinVar PMID:25741868
- Cc2d2a: ISO from ClinVar PMID:16199547
- Ccdc174: ISO from ClinVar PMID:25741868
- Ccdc88c: ISO from ClinVar PMID:18414213
- Ccnd2: ISO from ClinVar PMID:24705253
- Cdh23: ISO from ClinVar PMID:18429043
- Cdk13: ISO from ClinVar PMID:25741868
- Cdkl5: ISO from ClinVar PMID:21318334
- Cenpf (centromere protein F): ISO from ClinVar PMID:25741868
- Cep120: ISO from ClinVar PMID:25251415
- Cep290: ISO from ClinVar PMID:16682970
- Cep41: ISO from ClinVar PMID:22246503
- Champ1: ISO from ClinVar PMID:23020937
- Chd1: ISO from ClinVar PMID:25741868
- Chd3: ISO from ClinVar PMID:25741868
- Chd5: ISO from ClinVar PMID:25741868
- Chd7: ISO from ClinVar PMID:16400610
- Chd8: ISO from ClinVar PMID:25741868
- Chit1: ISO from ClinVar PMID:17464953; ISO from ClinVar PMID:25741868
- Chrnb1: ISO from ClinVar PMID:17576681
- Chrnb2: ISO from ClinVar PMID:26467025
- Chst14: ISO from CTD PMID:20842734
- Cic: ISO from ClinVar PMID:25741868
- Cit: ISO from ClinVar PMID:25741868
- Cited2: ISO from ClinVar PMID:25741868
- Clcn3: ISO from ClinVar PMID:24033266
- Clcn4: ISO from ClinVar PMID:23647072
- Clcn5: ISO from ClinVar PMID:25741868
- Clcn6: ISO from ClinVar PMID:25741868
- Cldn5 (claudin 5): ISO from ClinVar PMID:25741868
- Cln3: ISO from ClinVar PMID:28492532
- Cln8: ISO from ClinVar PMID:21990111
- Cltc: ISO from ClinVar PMID:19344873
- Cnksr2: ISO from ClinVar PMID:25741868
- Cntnap1: ISO from ClinVar PMID:25741868
- Cntnap2: ISO from ClinVar PMID:28492532
- Cog1: ISO from ClinVar PMID:25741868
- Cog4: ISO from ClinVar PMID:19494034
- Col11a1: ISO from ClinVar PMID:25741868
- Col11a2: ISO from ClinVar PMID:24033266
- Col12a1: ISO from ClinVar PMID:16199547
- Col1a1: ISO from ClinVar PMID:25741868
- Col1a2: ISO from ClinVar PMID:11288717
- Col4a1 (collagen, type IV, alpha 1): ISO from ClinVar PMID:17078022
- Col5a1: ISO from ClinVar PMID:19344236
- Col6a1: ISO from ClinVar PMID:20302629
- Col6a2: ISO from ClinVar PMID:17886299
- Col6a3: ISO from ClinVar PMID:16199547; ISO from ClinVar PMID:20301676; ISO PMID:23626599
- Colq: ISO from ClinVar PMID:25741868
- Commd8: ISO from ClinVar PMID:25741868
- Comp: ISO from ClinVar PMID:25741868
- Coq4: ISO from ClinVar PMID:25658047
- Coq8a: ISO from ClinVar PMID:18414213; ISO from ClinVar PMID:25741868
- Cplane1: ISO from ClinVar PMID:16199547
- Cpt2: ISO from ClinVar PMID:10090476
- Cr2: ISO from ClinVar PMID:22035880
- Cradd (CASP2 and RIPK1 domain containing adaptor with death domain): ISO from ClinVar PMID:25741868
- Crat: ISO from ClinVar PMID:28492532
- Crebbp: ISO from ClinVar PMID:18414213
- Creld1: ISO from ClinVar PMID:25741868
- Csgalnact1: ISO from ClinVar PMID:28492532
- Csnk2a1: ISO from ClinVar PMID:11574463
- Csnk2b: ISO from ClinVar PMID:25741868
- Ctcf: ISO from ClinVar PMID:25741868
- Ctdp1: ISO from ClinVar PMID:14517542
- Ctnna1: ISO from ClinVar PMID:25741868
- Ctnnb1: ISO from ClinVar PMID:23033978
- Ctu2: ISO from ClinVar PMID:25741868
- Cubn: ISO from ClinVar PMID:28492532
- Cux1: ISO from ClinVar PMID:25741868
- Dars2: ISO from ClinVar PMID:17384640
- Dchs1: ISO from ClinVar PMID:25741868
- Dcx: ISO from ClinVar PMID:10369164
- Ddc: ISO from ClinVar PMID:25001633
- Ddx3x: ISO from ClinVar PMID:12535527
- Deaf1: ISO from ClinVar PMID:24668509
- Dennd5b: ISO from ClinVar PMID:25741868
- Depdc5: ISO from ClinVar PMID:23542697
- Des: ISO from ClinVar PMID:17325244; ISO from ClinVar PMID:24033266
- Dgkz: ISO from ClinVar PMID:28492532
- Dhcr7: IMP PMID:11230174; ISO from ClinVar PMID:10814720
- Dhtkd1: ISO from ClinVar PMID:25741868
- Dhx30: ISO from ClinVar PMID:25741868
- Dhx36: ISO from ClinVar PMID:25741868
- Diaph1: ISO from ClinVar PMID:25741868
- Dlg3: ISO from ClinVar PMID:25741868
- Dlg4: ISO from ClinVar PMID:25741868
- Dmd: ISO from ClinVar PMID:10909857; ISO from ClinVar PMID:16770791
- Dmxl2: ISO from ClinVar PMID:25248098
- Dnah14: ISO from ClinVar PMID:25741868
- Dnajb6: ISO from ClinVar PMID:25741868
- Dnhd1: ISO from ClinVar PMID:25741868
- Dnm1l: ISO from ClinVar PMID:25741868
- Dnmt3a: ISO from ClinVar PMID:25741868
- Dock3: ISO from ClinVar; ISO from ClinVar PMID:28195318
- Dock7: ISO from ClinVar PMID:25741868
- Dock8: ISO from ClinVar PMID:25741868
- Dok7: ISO from ClinVar PMID:16794080
- Dot1l: ISO from ClinVar PMID:37827158
- Dpagt1: ISO from ClinVar PMID:22742743
- Dpm2: ISO from ClinVar PMID:25741868
- Drp2: ISO from ClinVar PMID:25741868
- Dsp: ISO from ClinVar PMID:25741868
- Dvl1: ISO from ClinVar PMID:25741868
- Dym: ISO from ClinVar PMID:12491225
- Dync1h1: ISO from ClinVar PMID:22368300
- Dync2h1: ISO from ClinVar PMID:25741868
- Dyrk1a: ISO from ClinVar PMID:17576681; ISO from ClinVar PMID:25741868
- Dysf: ISO from ClinVar PMID:19084402
- Ebf3: ISO from ClinVar PMID:20876732; ISO from ClinVar PMID:25741868
- Ecel1: ISO from ClinVar PMID:24782201
- Echdc1: ISO from ClinVar PMID:25741868
- Echs1: ISO from ClinVar PMID:25741868
- Eed: ISO from ClinVar PMID:25741868
- Eef1a2: ISO from ClinVar PMID:24697219; ISO from ClinVar PMID:25741868
- Efemp1: ISO from ClinVar PMID:25741868
- Efl1: ISO from ClinVar PMID:25741868
- Ehmt1: ISO from ClinVar PMID:25741868
- Eif2ak2: ISO from ClinVar PMID:25741868
- Eif2b5: ISO from ClinVar PMID:25741868
- Eln: ISO from ClinVar PMID:10190538
- Emc1: ISO from ClinVar PMID:25741868
- Ep300: ISO from ClinVar PMID:25741868
- Epg5: ISO from ClinVar PMID:25741868
- Ercc4: ISO from ClinVar PMID:17183314
- Ercc6: ISO from ClinVar PMID:10767341
- Erf: ISO from ClinVar PMID:23354439
- Espn (espin): ISO from ClinVar PMID:25741868
- Etfdh (electron transferring flavoprotein, dehydrogenase): ISO from ClinVar PMID:19758981
- Ezh1: ISO from ClinVar PMID:25741868
- F7 (coagulation factor VII): ISO from ClinVar PMID:25741868
- Fam177a: ISO from ClinVar PMID:25741868
- Fasn: ISO from ClinVar PMID:25741868
- Fat1: ISO from ClinVar PMID:28492532
- Fat4: ISO from ClinVar PMID:25741868
- Fbn1 (fibrillin 1): ISO from ClinVar PMID:24033266
- Fbn2: ISO from ClinVar PMID:24033266
- Fbxl4 (F-box and leucine-rich repeat protein 4): ISO from ClinVar PMID:25741868
- Fbxw11: ISO from ClinVar PMID:25741868
- Fcsk: ISO from ClinVar PMID:25741868
- Fdxr: ISO from ClinVar PMID:25741868
- Fezf2 (Fez family zinc finger 2): ISO from ClinVar PMID:25741868
- Fgfr3: ISO from ClinVar PMID:10053006; ISO from ClinVar PMID:10094188
- Fh1 (fumarate hydratase 1): ISO from ClinVar PMID:15663510
- Fkrp: ISO from ClinVar PMID:25741868
- Fktn: ISO from ClinVar PMID:10545611
- Flna: ISO from ClinVar PMID:25741868
- Flvcr1: ISO from ClinVar PMID:21070897
- Foxg1 (forkhead box G1): ISO from ClinVar PMID:1356269
- Foxp1: ISO from ClinVar PMID:16199547; ISO from ClinVar PMID:25741868
- Foxred1: ISO from ClinVar PMID:16199547
- Frmd5 (FERM domain containing 5): ISO from ClinVar PMID:25741868
- Frmpd4 (FERM and PDZ domain containing 4): ISO from ClinVar PMID:25741868
- Frrs1l (ferric-chelate reductase 1 like): ISO from ClinVar PMID:23056405
- Fryl: ISO from ClinVar PMID:25741868
- Gaa: ISO from ClinVar PMID:10338092; ISO from ClinVar PMID:11071489
- Gabbr2: ISO from ClinVar PMID:25741868
- Gabra1: ISO from ClinVar PMID:28492532
- Gabra3: ISO from ClinVar PMID:27572814
- Gabrb2: ISO from ClinVar PMID:25741868
- Gabrg2: ISO from ClinVar; ISO from ClinVar PMID:25741868
- Galc: ISO from ClinVar PMID:23462331
- Galns: ISO from ClinVar PMID:15235041
- Gamt: ISO from ClinVar PMID:15108290
- Gatad2b: ISO from ClinVar PMID:25741868
- Gba1: ISO from ClinVar PMID:10079102
- Gbe1: ISO from ClinVar PMID:25741868
- Gcdh (glutaryl-Coenzyme A dehydrogenase): ISO from ClinVar PMID:10649503; ISO from ClinVar PMID:16377226
- Gdi1: ISO from ClinVar PMID:25741868
- Gfap: ISO from ClinVar PMID:11138011
- Gfer: ISO from ClinVar PMID:25741868
- Gfm2: ISO from ClinVar PMID:28492532
- Ggcx: ISO from ClinVar PMID:18800149
- Ghr: ISO from ClinVar PMID:25741868
- Ghrhr: ISO from ClinVar PMID:12444890
- Gjb2: ISO from ClinVar PMID:10204859
- Gjc2: ISO from ClinVar PMID:25741868
- Glb1 (galactosidase, beta 1): ISO from ClinVar PMID:11511921; ISO from ClinVar PMID:16941474
- Gldc: ISO from ClinVar; ISO from ClinVar PMID:16450403
- Gli2: ISO from ClinVar PMID:28492532
- Glmn: ISO from ClinVar PMID:25741868
- Glrb: ISO from ClinVar PMID:25741868
- Gls: ISO from ClinVar PMID:25741868
- Gm25541: ISO from ClinVar PMID:25741868
- Gmppb: ISO from ClinVar PMID:23768512
- Gnao1: ISO from ClinVar PMID:16199547; ISO from ClinVar PMID:17576681
- Gnas: ISO from ClinVar PMID:25741868
- Gnb1: ISO from ClinVar PMID:19344873
- Gnb2: ISO from ClinVar PMID:25741868
- Gnb5: ISO from ClinVar PMID:25741868
- Gphn: ISO from ClinVar PMID:28492532
- Gpsm2: ISO from ClinVar PMID:22578326
- Grcc10: ISO from ClinVar PMID:21937992
- Gria3: ISO from ClinVar PMID:20716669
- Grid2: ISO from ClinVar PMID:25741868
- Grin1: ISO from ClinVar PMID:25741868
- Grin2a: ISO from ClinVar PMID:25741868
- Grin2b: ISO from ClinVar PMID:25741868
- Grm1: ISO from ClinVar PMID:28492532
- Grn: ISO from ClinVar PMID:16862116
- Gys1: ISO from ClinVar PMID:28492532
- H1f4: ISO from ClinVar PMID:23945933
- H3f3a: ISO from ClinVar PMID:25741868
- H3f3b (H3.3 histone B): ISO from ClinVar PMID:28492532
- Hace1: ISO from ClinVar PMID:26424145
- Hbb-b1: ISO from ClinVar PMID:12818227
- Hcfc1: ISO from ClinVar PMID:24011988
- Hcn1: ISO from ClinVar PMID:28492532
- Hcn2: ISO from ClinVar PMID:25741868
- Hdac2: ISO from ClinVar PMID:11302704
- Hdac8: ISO from ClinVar PMID:21320778
- Hecw2: ISO from ClinVar PMID:25741868
- Herc1: ISO from ClinVar PMID:26801221
- Herc2 (HECT and RLD domain containing E3 ubiquitin protein ligase 2): ISO from ClinVar PMID:25741868
- Hexa: ISO from ClinVar PMID:10083731
- Hexb: ISO from ClinVar PMID:16199547
- Hfe: ISO from ClinVar PMID:10381492
- Hibch: ISO from ClinVar PMID:17160907
- Hikeshi: ISO from ClinVar PMID:25741868
- Hivep2 (human immunodeficiency virus type I enhancer binding protein 2): ISO from ClinVar PMID:28492532
- Hnf1b: ISO from ClinVar PMID:19639018
- Hnrnpc: ISO from ClinVar PMID:25741868
- Hnrnpdl (heterogeneous nuclear ribonucleoprotein D-like): ISO from ClinVar PMID:24647604
- Hnrnpk: ISO from ClinVar PMID:25741868
- Hnrnpu: ISO from ClinVar PMID:25741868
- Hpdl (4-hydroxyphenylpyruvate dioxygenase-like): ISO from ClinVar PMID:25741868
- Hprt1 (hypoxanthine phosphoribosyltransferase 1): ISO from ClinVar PMID:25741868
- Hsd17b10: ISO from ClinVar PMID:28492532
- Hsd17b4: ISO from ClinVar PMID:24033266
- Huwe1: ISO from ClinVar PMID:25741868
- Iars2: ISO from ClinVar PMID:25741868
- Idua: ISO from ClinVar PMID:10215409; ISO from ClinVar PMID:25741868
- Ifih1: ISO from ClinVar PMID:24686847
- Ift172: ISO from ClinVar PMID:24140113
- Ift38: ISO from ClinVar PMID:28492532
- Ift74: ISO from ClinVar PMID:25741868
- Igf1r: ISO from ClinVar PMID:28492532
- Ighmbp2: ISO from ClinVar PMID:14681881
- Il1rapl1: ISO from ClinVar PMID:12783849
- Impdh2: ISO from ClinVar PMID:25741868
- Inpp5k: ISO from ClinVar PMID:25741868
- Iqsec2: ISO from ClinVar PMID:25741868
- Irak4: ISO from ClinVar PMID:12637671
- Irf2bpl: ISO from ClinVar PMID:25741868
- Itpr1: ISO from ClinVar; ISO from ClinVar PMID:10664581
- Itsn1: ISO from ClinVar PMID:25741868
- Jmjd1c: ISO from ClinVar PMID:28492532
- Kansl1: ISO from ClinVar PMID:20301783; ISO from CTD PMID:22544363
- Kat6a (K(lysine) acetyltransferase 6A): ISO from ClinVar PMID:25741868
- Kat6b: ISO from ClinVar PMID:22265014
- Kbtbd13: ISO from ClinVar PMID:28492532
- Kcna1: ISO from ClinVar PMID:23349320
- Kcna2: ISO from ClinVar PMID:2533790
- Kcnb1: ISO from ClinVar PMID:1881453
- Kcnb2: ISO from ClinVar PMID:25741868
- Kcnc1: ISO from ClinVar PMID:25741868
- Kcnd3: ISO from ClinVar PMID:22457051
- Kcnh1: ISO from ClinVar PMID:23020937; ISO from ClinVar PMID:25741868
- Kcnj10 (potassium inwardly-rectifying channel, subfamily J, member 10): ISO from ClinVar PMID:19289823
- Kcnma1: ISO from ClinVar PMID:25741868
- Kcnq1: ISO from ClinVar PMID:25741868
- Kcnq2 (potassium voltage-gated channel, subfamily Q, member 2): ISO from ClinVar PMID:22275249
- Kcnq5: ISO from ClinVar PMID:25741868
- Kcnt1: ISO from ClinVar PMID:25741868
- Kcnv2 (potassium channel, subfamily V, member 2): ISO from ClinVar PMID:28492532
- Kdm1a: ISO from ClinVar PMID:25741868
- Kdm3b: ISO from ClinVar PMID:25741868
- Kdm5a: ISO from ClinVar PMID:25741868
- Kdm5b: ISO from ClinVar PMID:25741868
- Kdm5c: ISO from ClinVar PMID:25666439
- Kif11: ISO from ClinVar PMID:25741868
- Kif1a: ISO from ClinVar PMID:25209998
- Kif21a: ISO from ClinVar PMID:25741868
- Kif21b: ISO from ClinVar PMID:25741868
- Kif2a: ISO from ClinVar PMID:25741868
- Kif4: ISO from ClinVar PMID:25741868
- Kif5b: ISO from ClinVar PMID:25741868
- Kif7: ISO from ClinVar PMID:25741868
- Klhl20: ISO from ClinVar PMID:25741868
- Klhl40: ISO from ClinVar PMID:23746549
- Klhl7: ISO from ClinVar PMID:25741868
- Kmt2a: ISO from ClinVar PMID:22795537
- Kmt2b: ISO from ClinVar PMID:25741868
- Kmt2c: ISO from ClinVar PMID:25741868
- Kmt2d: ISO from ClinVar PMID:20711175; ISO from ClinVar PMID:21280141
- Kmt2e: ISO from ClinVar PMID:25741868
- Kmt5b: ISO from ClinVar PMID:25741868
- Knl1: ISO from ClinVar PMID:18414213
- Kras: ISO from ClinVar PMID:16474404
- Kynu: ISO from ClinVar PMID:25741868
- L1cam: ISO from ClinVar PMID:25741868
- Lama1: ISO from ClinVar PMID:16199547
- Lama2: ISO from ClinVar PMID:12601554
- Ldlr: ISO from ClinVar PMID:10338098
- Letm1: ISO from ClinVar; ISO from CTD PMID:14706454
- Lias: ISO from ClinVar PMID:25741868
- Lifr: ISO from ClinVar PMID:30311386
- Lig3: ISO from ClinVar PMID:25741868
- Lins1 (lines homolog 1): ISO from ClinVar PMID:25741868
- Lmbrd2 (LMBR1 domain containing 2): ISO from ClinVar PMID:25741868
- Lmna: ISO from ClinVar PMID:22491857
- Lmx1b: ISO from ClinVar PMID:25741868
- Lonp1: ISO from ClinVar PMID:25741868
- Lrrc56: ISO from ClinVar PMID:28492532
- Lrsam1: ISO from ClinVar PMID:25741868
- Ltbp2: ISO from ClinVar PMID:28492532
- Ltbp4: ISO from ClinVar PMID:19836010
- Lztr1: ISO from ClinVar PMID:24362817
- Lzts1: ISO from ClinVar PMID:28492532
- Magel2: ISO from ClinVar PMID:24076603
- Man1b1: ISO from ClinVar PMID:24566669
- Map1b: ISO from ClinVar PMID:25741868
- Map2k1: ISO from ClinVar PMID:12370306
- Map2k2: ISO from ClinVar PMID:16439621
- Map3k7: ISO from ClinVar PMID:25741868
- Mapk10: ISO from ClinVar PMID:25741868
- Mapk8ip3: ISO from ClinVar PMID:25741868
- Mars1: ISO from ClinVar PMID:24103465
- Mars2 (methionine-tRNA synthetase 2 (mitochondrial)): ISO from ClinVar PMID:25741868
- Mast1: ISO from ClinVar PMID:25741868
- Mbd5: ISO from ClinVar PMID:16199547; ISO from ClinVar PMID:25741868
- Mboat7: ISO from ClinVar PMID:25741868
- Mecp2: ISO from ClinVar PMID:10508514; ISO from CTD PMID:19559301
- Mecr: ISO from ClinVar PMID:17576681
- Med12: ISO from ClinVar PMID:25741868
- Med13l: ISO from ClinVar PMID:25741868
- Mef2c: ISO from ClinVar PMID:25741868
- Mefv: ISO from ClinVar PMID:10090880
- Megf10: ISO from ClinVar PMID:25741868
- Megf8: ISO from ClinVar PMID:25741868
- Mettl23: ISO from ClinVar PMID:25741868
- Mfn2: ISO from ClinVar PMID:25741868
- Micos13: ISO from ClinVar PMID:25741868
- Micu1 (mitochondrial calcium uptake 1): ISO from ClinVar PMID:25741868
- Mipep: ISO from ClinVar PMID:24033266
- Mks1: ISO from ClinVar PMID:18327255; ISO from ClinVar PMID:25741868
- Mlycd: ISO from ClinVar PMID:28492532
- Mme: ISO from ClinVar PMID:25741868
- Mmgt1: ISO from ClinVar PMID:25741868
- Mocs1: ISO from ClinVar PMID:25741868
- Mocs2 (molybdenum cofactor synthesis 2): ISO from ClinVar PMID:10053004
- Morc2a (microrchidia 2A): ISO from ClinVar PMID:25741868
- Mpv17: ISO from ClinVar PMID:23714749
- Mpz: ISO from ClinVar PMID:10093067
- Mrtfb: ISO from ClinVar PMID:25741868
- Msh2: ISO from ClinVar PMID:25741868
- Msl3: ISO from ClinVar PMID:25741868
- mt-Atp6: ISO from ClinVar; ISO from ClinVar PMID:27450679
- mt-Nd4: ISO from ClinVar; ISO from ClinVar PMID:10976107
- mt-Nd5: ISO from ClinVar PMID:18977334
- mt-Ta: ISO from ClinVar PMID:31965079
- mt-Tl1: ISO from ClinVar PMID:10799437; ISO from ClinVar PMID:12729737
- mt-Tl2: ISO from ClinVar PMID:21882289
- mt-Tp: ISO from ClinVar PMID:31965079
- mt-Ts1 (tRNA serine 1, mitochondrial): ISO from ClinVar PMID:10094190
- mt-Tt: ISO from ClinVar PMID:1379415; ISO from ClinVar PMID:1645537; ISO from ClinVar PMID:31965079
- mt-Tw: ISO from ClinVar PMID:31965079
- mt-Ty: ISO from ClinVar PMID:11071502
- Mtfmt: ISO from ClinVar PMID:21907147

Disease: Muscle Hypotonia
A diminution of the skeletal muscle tone marked by a diminished resistance to passive stretching.
Identifier: DOID:9005603
Synonyms: Decreased Muscle Tone; Flaccid Muscle Tone; Floppy Muscle; Floppy Muscles; Hypomyotonia; Hypotonia
Parent terms: is a Neuromuscular Manifestations
Child terms with annotated genes: glycogen storage disease IX (4); Allan-Herndon-Dudley syndrome (1); Birk-Barel syndrome (2); neurodevelopmental disorder with microcephaly, absent speech, and hypotonia (1); 3-M syndrome (3); hypotonia-cystinuria syndrome (4); Brunet-Wagner neurodevelopmental syndrome (1); neuronal ceroid lipofuscinosis 15 (1); ReNU syndrome (1); neurodevelopmental disorder with hypotonia, stereotypic hand movements, and impaired language (2); developmental delay, hypotonia, and impaired language (1); neurodevelopmental disorder with hypotonia, language delay, and skeletal defects with or without seizures (2); intellectual disability and myopathy syndrome (1); Ferguson-Bonni neurodevelopmental syndrome (1); neurodevelopmental disorder with seizures, hypotonia, and variable spasticity (1); neurodevelopmental disorder with hypotonia, poor growth, dysmorphic facies, and agammaglobulinemia (1); neurodevelopmental disorder with thin corpus callosum, hypotonia, and absent language (1); multiple congenital anomalies-hypotonia-seizures syndrome (4); congenital limbs-face contractures-hypotonia-developmental delay syndrome (2); osteosclerotic metaphyseal dysplasia (1); DeSanto-Shinawi syndrome (1); hypotonia, ataxia, and delayed development syndrome (1); autosomal recessive intellectual developmental disorder 73 (1); intellectual developmental disorder with hypotonia, impaired speech, and dysmorphic facies (1); neonatal lethal pontocerebellar hypoplasia, hypotonia, and respiratory insufficiency syndrome (1); Joubert syndrome 10 (3); Joubert syndrome 3 (1); Joubert syndrome 5 (1); fumarase deficiency (1); combined oxidative phosphorylation deficiency 3 (1); scalp-ear-nipple syndrome (1); Cohen syndrome (2); FG syndrome (3); De Hauwere syndrome (2); NEURODEVELOPMENTAL DISORDER WITH HYPOTONIA, SEIZURES, AND ABSENT LANGUAGE (3); SPASTIC TETRAPLEGIA AND AXIAL HYPOTONIA, PROGRESSIVE (1); USMANI-RIAZUDDIN SYNDROME, AUTOSOMAL DOMINANT (1); NEURODEVELOPMENTAL DISORDER WITH HYPOTONIA AND VARIABLE INTELLECTUAL AND BEHAVIORAL ABNORMALITIES (3); Neurodevelopmental Disorder with Hypotonia and Cerebellar Atrophy, with or without Seizures (1); NEURODEVELOPMENTAL DISORDER WITH HYPOTONIA AND DYSMORPHIC FACIES (1); Infantile Hypotonia with Psychomotor Retardation (4); NEURODEVELOPMENTAL DISORDER WITH HYPOTONIA, NEONATAL RESPIRATORY INSUFFICIENCY, AND THERMODYSREGULATION (1); INTELLECTUAL DEVELOPMENTAL DISORDER WITH HYPOTONIA AND BEHAVIORAL ABNORMALITIES (1); Developmental Delay with Hypotonia, Myopathy, and Brain Abnormalities (1); GROWTH RETARDATION, INTELLECTUAL DEVELOPMENTAL DISORDER, HYPOTONIA, AND HEPATOPATHY (1); NEURODEVELOPMENTAL DISORDER WITH HYPOTONIA, IMPAIRED SPEECH, AND BEHAVIORAL ABNORMALITIES (1); NEURODEVELOPMENTAL DISORDER WITH MICROCEPHALY, HYPOTONIA, AND ABSENT LANGUAGE (1); NEURODEVELOPMENTAL DISORDER WITH HYPOTONIA, FACIAL DYSMORPHISM, AND BRAIN ABNORMALITIES (1); Neurodevelopmental Disorder with Impaired Intellectual Development, Hypotonia, and Ataxia (1); SHORT STATURE, IMPAIRED INTELLECTUAL DEVELOPMENT, MICROCEPHALY, HYPOTONIA, AND OCULAR ANOMALIES (1); Al-Raqad Syndrome (1); Glycosylphosphatidylinositol Biosynthesis Defect 25 (1); Au-Kline Syndrome (4); Neurodevelopmental Disorder with Hypotonia, Dysmorphic Facies, and Skin Abnormalities (1); DEVELOPMENTAL DELAY, HYPOTONIA, MUSCULOSKELETAL DEFECTS, AND BEHAVIORAL ABNORMALITIES (1); NEURODEVELOPMENTAL DISORDER WITH HYPOTONIA AND GROSS MOTOR AND SPEECH DELAY (1); Snijders Blok-Fisher Syndrome (1); WHITE-KERNOHAN SYNDROME (1); Alazami-Yuan Syndrome (1); NEURODEVELOPMENTAL DISORDER WITH DYSMORPHIC FACIES, IMPAIRED SPEECH, AND HYPOTONIA (1)
